Organism: Homo sapiens
Source: Harmonizome dataset GeneRIF Biological Term Annotations
Set type: biological term
Association: gene-biological term associations from literature-supported statements describing functions of genes
Measurement: association by literature curation

Genes (8):
- CCR3 (C-C motif chemokine receptor 3)
- CHRNA3 (cholinergic receptor nicotinic alpha 3 subunit)
- CHRNA5 (cholinergic receptor nicotinic alpha 5 subunit)
- CXCL8 (C-X-C motif chemokine ligand 8)
- DPP10 (dipeptidyl peptidase like 10)
- IL13 (interleukin 13)
- PCDH1 (protocadherin 1)
- TNF (tumor necrosis factor)

Set: bhr
